Set: MP:0001289 persistence of hyaloid vascular system
Species: Mus musculus
Database: Enrichr library MGI Mammalian Phenotype 2017
Set type: genes associated with a phenotype

Genes (38):
- Agap1 (ArfGAP with GTPase domain, ankyrin repeat and PH domain 1)
- Akr1d1 (aldo-keto reductase family 1, member D1)
- Angpt2 (angiopoietin 2)
- Apaf1 (apoptotic peptidase activating factor 1)
- Bltp1 (bridge-like lipid transfer protein family member 1)
- Bmp4 (bone morphogenetic protein 4)
- Cbx2 (chromobox 2)
- Clstn1 (calsyntenin 1)
- Col18a1 (collagen, type XVIII, alpha 1)
- Col4a5 (collagen, type IV, alpha 5)
- Coq6 (coenzyme Q6 monooxygenase)
- Cyba (cytochrome b-245, alpha polypeptide)
- Dnm1l (dynamin 1-like)
- Emc10 (ER membrane protein complex subunit 10)
- Fzd4 (frizzled class receptor 4)
- Gnpat (glyceronephosphate O-acyltransferase)
- Lama1 (laminin, alpha 1)
- Lrp5 (low density lipoprotein receptor-related protein 5)
- Mapt (microtubule-associated protein tau)
- Myo10 (myosin X)
- Myo7a (myosin VIIA)
- Ncoa3 (nuclear receptor coactivator 3)
- Nr2e1 (nuclear receptor subfamily 2, group E, member 1)
- Nr6a1 (nuclear receptor subfamily 6, group A, member 1)
- Prkcz (protein kinase C, zeta)
- Ptpru (protein tyrosine phosphatase receptor type U)
- Rarb (retinoic acid receptor, beta)
- Rpl24 (ribosomal protein L24)
- Slc1a1 (solute carrier family 1 (neuronal/epithelial high affinity glutamate transporter, system Xag), member 1)
- Slc25a30 (solute carrier family 25, member 30)
- Smurf2 (SMAD specific E3 ubiquitin protein ligase 2)
- Spi1 (Spi-1 proto-oncogene)
- Synj1 (synaptojanin 1)
- Tgfb2 (transforming growth factor, beta 2)
- Tgm6 (transglutaminase 6)
- Tspan12 (tetraspanin 12)
- Vegfa (vascular endothelial growth factor A)
- Zbtb4 (zinc finger and BTB domain containing 4)
